methylated histone binding (GO:0035064)
Caenorhabditis elegans, WormEnrichr library GO Molecular Function AutoRIF Predicted zscore

Set type: genes predicted for the term from their co-expression with genes already linked to it

Genes (200):
npp-14, ztf-1, unc-40, mei-1, pcn-1, ccep-97, pig-1, pbrm-1, mbtr-1, fnci-1, gsox-1, mre-11, gei-6, dog-1, pcmd-1, srgp-1, scc-3, B0511.12, icp-1, trr-1, swsn-2.2, trcs-2, brf-1, mcd-1, top-2,
act-2, nmy-2, hcp-1, tim-1, Y48G1C.8, citk-2, cyk-4, prp-8, capg-1, rnr-1, citk-1, C32D5.10, gon-14, him-17, rgr-1, dpy-28, npp-8, C08F8.3, taf-1, ctr-9, rmh-1, xpo-1, mcm-2, swsn-7, H04D03.2,
meg-2, snpc-1.4, pqe-1, Y119C1A.1, efl-1, ipla-3, W03C9.2, mtm-3, glp-1, gon-4, cdc-5L, lex-1, F59E12.9, atm-1, athp-1, K09E3.7, mlh-1, Y77E11A.7, glel-1, jhdm-1, npp-6, his-68, pole-1, npp-3, npp-5,
emb-5, fcd-2, orc-1, apr-1, spt-5, mdt-8, mrg-1, set-21, drsh-1, plk-1, rig-4, F40F8.11, smc-4, snpc-4, ppm-1.D, sdc-1, zyg-11, mel-28, sas-1, pqn-59, lin-54, smc-6, ergo-1, F54B3.1, lsd-1,
mip-2, C41D11.3, F14D2.15, sinh-1, picd-1, phf-15, gcn-2, T24B8.7, rnh-2, znf-236, smc-3, athp-2, C50F2.2, npp-10, zyg-9, jmjd-2, lin-13, tra-2, hrpf-2, dscc-1, mes-4, ztf-8, bltp-2, hsr-9, swsn-6,
D1044.6, meg-3, mcm-10, sin-3, supr-1, dnsn-1, ints-7, C49F5.6, Y79H2A.3, meg-4, apc-17, hcp-6, slr-2, isw-1, sumv-1, smrd-1, Y50D4C.6, dsh-2, cfim-2, prmt-9, ulp-2, gldr-2, him-1, phf-10, skp-1,
ari-1.4, nfi-1, set-24, unc-71, lin-53, ced-4, tbp-1, smgl-2, sur-2, kin-18, hcf-1, fsn-1, scc-1, mcm-4, cfp-1, hira-1, B0205.1, snrp-200, kle-2, rif-1.1, aspm-1, C50B6.3, tba-1, cup-14, ctf-4,
let-765, picc-1, dcap-2, pold-2, set-5, ama-1, orc-4, nos-1, apc-1, dsb-2, lin-65, nasp-2, mcm-3, sftb-1, ing-3, ani-1, ubr-5, mcm-7, ced-9, pqn-51, zen-4, rcor-1, pola-1, npp-21, lin-35
